anterograde neuronal dense core vesicle transport (GO:1990048)
Homo sapiens, miEAA, GO Annotations indirect mature

microRNAs (200):
hsa-miR-550a-3-5p, hsa-miR-590-3p, hsa-miR-128-3p, hsa-miR-659-3p, hsa-miR-34a-5p, hsa-miR-3122, hsa-miR-30b-3p, hsa-miR-484, hsa-miR-6779-5p, hsa-miR-6873-3p, hsa-miR-4726-5p, hsa-miR-520g-3p, hsa-miR-6838-5p, hsa-miR-3926, hsa-miR-4793-3p, hsa-miR-6771-3p, hsa-miR-665, hsa-miR-4253, hsa-miR-493-3p, hsa-miR-6848-3p, hsa-miR-503-5p, hsa-miR-892a, hsa-miR-32-5p, hsa-miR-6889-3p, hsa-miR-4728-5p,
hsa-miR-548g-3p, hsa-miR-125a-3p, hsa-miR-30c-1-3p, hsa-miR-6858-3p, hsa-miR-7160-3p, hsa-miR-4252, hsa-miR-363-3p, hsa-miR-30e-5p, hsa-miR-500a-5p, hsa-miR-675-5p, hsa-miR-655-3p, hsa-miR-451b, hsa-miR-6828-5p, hsa-miR-6728-5p, hsa-miR-26b-5p, hsa-miR-877-3p, hsa-miR-6837-3p, hsa-miR-6821-5p, hsa-miR-374c-5p, hsa-miR-5089-5p, hsa-miR-3927-5p, hsa-miR-6847-3p, hsa-miR-450b-3p, hsa-miR-1193, hsa-miR-4747-5p,
hsa-miR-24-3p, hsa-miR-548s, hsa-miR-548av-3p, hsa-miR-4745-3p, hsa-miR-215-5p, hsa-miR-633, hsa-miR-4466, hsa-miR-6514-3p, hsa-miR-4432, hsa-miR-1296-5p, hsa-miR-550b-2-5p, hsa-miR-2392, hsa-miR-4676-5p, hsa-miR-7-5p, hsa-miR-323b-3p, hsa-miR-6513-5p, hsa-miR-4486, hsa-miR-4282, hsa-miR-4746-3p, hsa-let-7b-5p, hsa-miR-1273h-5p, hsa-miR-1271-3p, hsa-miR-548u, hsa-miR-4649-5p, hsa-miR-6754-3p,
hsa-miR-25-3p, hsa-miR-29b-2-5p, hsa-miR-769-3p, hsa-miR-7162-5p, hsa-miR-2053, hsa-miR-192-5p, hsa-miR-424-5p, hsa-miR-1228-3p, hsa-miR-3913-5p, hsa-miR-16-5p, hsa-miR-450a-1-3p, hsa-miR-30b-5p, hsa-miR-423-3p, hsa-miR-202-5p, hsa-miR-640, hsa-miR-6780a-5p, hsa-miR-142-3p, hsa-miR-149-5p, hsa-miR-646, hsa-miR-6817-3p, hsa-miR-6849-3p, hsa-miR-4775, hsa-miR-6788-5p, hsa-miR-6821-3p, hsa-miR-3675-3p,
hsa-miR-6843-3p, hsa-miR-1976, hsa-miR-92b-3p, hsa-miR-4524a-5p, hsa-miR-3689c, hsa-miR-6124, hsa-miR-149-3p, hsa-miR-4496, hsa-miR-6073, hsa-miR-6799-5p, hsa-miR-652-3p, hsa-miR-1-3p, hsa-miR-526b-5p, hsa-miR-6785-5p, hsa-miR-508-5p, hsa-miR-122-5p, hsa-miR-922, hsa-miR-520h, hsa-miR-203a-3p, hsa-miR-4255, hsa-miR-3121-3p, hsa-miR-516b-3p, hsa-miR-92a-3p, hsa-miR-550a-5p, hsa-miR-6515-3p,
hsa-miR-5197-3p, hsa-miR-6883-5p, hsa-miR-520f-5p, hsa-miR-4733-5p, hsa-miR-3689b-3p, hsa-miR-337-3p, hsa-miR-6131, hsa-miR-4328, hsa-miR-2276-3p, hsa-miR-3663-5p, hsa-miR-4777-3p, hsa-miR-6729-5p, hsa-miR-3617-5p, hsa-miR-7106-5p, hsa-miR-1260b, hsa-miR-6512-3p, hsa-miR-17-5p, hsa-miR-641, hsa-miR-661, hsa-miR-2909, hsa-miR-30c-5p, hsa-miR-6807-5p, hsa-miR-4635, hsa-miR-6895-5p, hsa-miR-378a-5p,
hsa-miR-32-3p, hsa-miR-3190-5p, hsa-miR-15b-5p, hsa-miR-30c-2-3p, hsa-miR-497-5p, hsa-miR-423-5p, hsa-miR-6811-3p, hsa-miR-195-5p, hsa-miR-4512, hsa-miR-214-5p, hsa-miR-3934-5p, hsa-miR-30a-5p, hsa-miR-7161-5p, hsa-miR-6790-3p, hsa-miR-764, hsa-miR-4524b-5p, hsa-miR-4696, hsa-miR-367-3p, hsa-miR-412-3p, hsa-miR-766-3p, hsa-miR-5196-5p, hsa-miR-6747-3p, hsa-miR-6862-5p, hsa-miR-939-3p, hsa-miR-4425,
hsa-miR-3945, hsa-miR-2054, hsa-miR-186-5p, hsa-miR-9-5p, hsa-miR-5684, hsa-miR-887-5p, hsa-miR-7852-3p, hsa-miR-103a-3p, hsa-miR-3147, hsa-miR-30d-5p, hsa-miR-578, hsa-miR-4284, hsa-miR-4640-5p, hsa-miR-6501-3p, hsa-miR-1538, hsa-miR-6720-5p, hsa-miR-4455, hsa-miR-7703, hsa-miR-4694-3p, hsa-miR-15a-5p, hsa-miR-575, hsa-miR-1236-3p, hsa-miR-3689a-3p, hsa-miR-516a-3p, hsa-miR-4325
